PMC7614775-EMS178742-supplement-Proteomics Table 1.pdf-215-ZNF292 ZNF292
Homo sapiens, Enrichr library Rummagene transcription factors

Study: PMC7614775
Set type: gene sets mined from supplementary tables of open-access papers
Resource: https://rummagene.com/

Genes (52):
ZFYVE26, EIF4G1, SHTN1, RMP64, CARD6, NDUFV1, CBX5, RAPH1, IVNS1ABP, WDR11, ING3, CLP1, GRK6, SLFN12L, PHIP, PLEC, ECI2, KDM3B, ATP13A2, SREBF1, WDR7, SLC27A3, RPS6KA5, GCDH, ARHGAP25,
RB1CC1, WARS1, DOCK8, CAPN15, RNH1, LIME1, LSP1, PELO, LAS1L, GRK4, KIF21A, DOCK10, THOC2, RASA1, ATG7, DENND4C, ARFGAP3, PFKFB2, GRK5, XRCC5, CHD4, NSD3, PLCB2, SLFN12, NBAS,
NUB1, PYURF
